# Pulverulent Cataract

Organism: Homo sapiens
Source: Enrichr library GeDiPNet 2023
Set type: genes associated with a disease
Resource: http://gedipnet.bicnirrh.res.in/

Genes (9):
- CRYGD (crystallin gamma D)
- VIM (vimentin)
- GJA3 (gap junction protein alpha 3)
- CRYBB1 (crystallin beta B1)
- GJA8 (gap junction protein alpha 8)
- CRYGC (crystallin gamma C)
- CRYBB2 (crystallin beta B2)
- BFSP2 (beaded filament structural protein 2)
- MAF (MAF bZIP transcription factor)
